# autoimmune gastritis

Organism: Homo sapiens
Source: Rat Genome Database disease ontology annotations
Evidence codes: IDA direct assay; ISO sequence orthology

An autoimmune disease of gastrointestinal tract that is located in the stomach.

Genes annotated directly (1):
- ATP4B (ATPase H+/K+ transporting subunit beta): IDA PMID:7517707; ISO PMID:8393475

Identifier: DOID:0040090
Parent terms: is a autoimmune disease of gastrointestinal tract; is a stomach disease
